Organism: Homo sapiens
Source: Alliance of Genome Resources disease annotations
Evidence codes: IAGP association of genotype and phenotype

Associated genes (1):
- ARL3 (ARF like GTPase 3): implicated, IAGP

Disease: retinitis pigmentosa 83
A retinitis pigmentosa characterized by onset of night blindness in the first decade of life, decreased central vision in the second decade of life, and retinal degeneration that has material basis in heterozygous mutation in ARL3 on chromosome 10q24.32.
Identifier: DOID:0112140
Synonyms: RP83
Parent terms: is a autosomal dominant disease; is a retinitis pigmentosa
